ANIRACETAM
Homo sapiens, Probes & Drugs

Targets (17):
- BLM (BLM RecQ like helicase): biochemical pActivity 8.4
- CYP1A2 (cytochrome P450 family 1 subfamily A member 2): biochemical pActivity 4.9
- CYP2C19 (cytochrome P450 family 2 subfamily C member 19): biochemical pActivity 5.7
- CYP2C9 (cytochrome P450 family 2 subfamily C member 9): biochemical pActivity 5.2
- CYP2D6 (cytochrome P450 family 2 subfamily D member 6 (gene/pseudogene)): biochemical pActivity 4.5
- DRD2 (dopamine receptor D2): inhibitor
- GRIA1 (glutamate ionotropic receptor AMPA type subunit 1): allosteric modulator
- GRIA2 (glutamate ionotropic receptor AMPA type subunit 2): allosteric modulator
- GRIA3 (glutamate ionotropic receptor AMPA type subunit 3): allosteric modulator
- GRIA4 (glutamate ionotropic receptor AMPA type subunit 4): allosteric modulator
- HTR2A (5-hydroxytryptamine receptor 2A): inhibitor
- KDM4E (lysine demethylase 4E): biochemical pActivity 4.4
- KMT2A (lysine methyltransferase 2A): biochemical pActivity 4.4
- MAPT (microtubule associated protein tau): biochemical pActivity 6.25
- MEN1 (menin 1): biochemical pActivity 4.4
- RECQL (RecQ like helicase): biochemical pActivity 6.65
- THRB (thyroid hormone receptor beta): biochemical pActivity 5.95
